ANXA9 (Homo sapiens): relations recorded in curated interaction databases

ANXA9 interacts with ACP3 (BioGRID) [PMID 33961781]; APP (BioGRID) [PMID 21832049]; ARHGEF10L (IntAct/HPRD) [PMID 16169070]; ARL8B (BioGRID) [PMID 33961781]; C18orf21 (BioGRID) [PMID 33961781]; CALHM4 (BioGRID) [PMID 33961781]; CALML3 (BioGRID) [PMID 33961781]; CCR1 (BioGRID) [PMID 33961781]; CLMN (BioGRID) [PMID 33961781]; CRYAB (BioGRID) [PMID 33961781]; CRYBG1 (BioGRID) [PMID 33961781]; DNASE1L2 (BioGRID) [PMID 33961781]; DSG4 (BioGRID) [PMID 33961781]; DUSP14 (BioGRID) [PMID 33961781]; EFHD1 (BioGRID) [PMID 33961781]; GDPD3 (BioGRID) [PMID 33961781]; H1-5 (BioGRID) [PMID 33961781]; H3-7 (BioGRID) [PMID 33961781]; HBB (BioGRID) [PMID 33961781]; HEPHL1 (BioGRID) [PMID 33961781]; HMGCS1 (BioGRID) [PMID 19953087]; HNF4A (BIND) [PMID 14988562]; LRRC15 (BioGRID) [PMID 33961781]; LYG2 (BioGRID) [PMID 33961781]; NDUFA4L2 (IntAct/BioGRID/HPRD) [PMID 16169070].
ANXA9 interacts with NEDD4 (BioGRID) [PMID 19953087]; NEU2 (BioGRID) [PMID 33961781]; OR2A4 (BioGRID) [PMID 33961781]; PADI3 (BioGRID) [PMID 33961781]; PKP1 (BioGRID) [PMID 33961781]; PLCD1 (BioGRID) [PMID 33961781]; PPL (IntAct/BioGRID) [PMID 22841549, 33961781]; S100A3 (BioGRID) [PMID 33961781]; SELENBP1 (BioGRID) [PMID 33961781]; SERPINB13 (BioGRID) [PMID 33961781]; SOX2 (BioGRID) [PMID 34732716]; TGM3 (BioGRID) [PMID 33961781]; TRIM29 (BioGRID) [PMID 33961781]; TRIM69 (IntAct/BioGRID) [PMID 28514442, 33961781]; USP7 (BioGRID) [PMID 36243803]; VSIG8 (BioGRID) [PMID 33961781].